# juvenile myelomonocytic leukemia

Organism: Rattus norvegicus
Source: Rat Genome Database disease ontology annotations
Evidence codes: ISO sequence orthology; ISS sequence or structural similarity

A myelodysplastic/myeloproliferative neoplasm that is characterized by the uncontrolled growth of monocytes.

Genes annotated directly (21):
- Akap12 (A-kinase anchoring protein 12): disease progression, ISO PMID:26891149
- Arhgap26 (Rho GTPase activating protein 26): ISO from CTD; ISO from ClinVar; ISO from OMIM
- Asxl1 (ASXL transcriptional regulator 1): ISO from ClinVar PMID:25741868; ISO from CTD PMID:26457647
- Cbl (Cbl proto-oncogene): ISO from OMIM; ISO from ClinVar PMID:17446348; ISO PMID:19571318; 1 more
- Csf2 (colony stimulating factor 2): ISO from CTD PMID:22315502 | treatment, ISO PMID:9389708
- Dnmt3a (DNA methyltransferase 3 alpha): ISO from CTD PMID:26457647
- Ezh2 (enhancer of zeste 2 polycomb repressive complex 2 subunit): ISO from CTD PMID:26457647
- Flt3 (Fms related receptor tyrosine kinase 3): ISS from MouseDO
- Gata2 (GATA binding protein 2): ISO from ClinVar PMID:20040766; ISO from CTD PMID:26457647
- Jak3 (Janus kinase 3): ISO from CTD PMID:23832011 | disease progression, ISO PMID:23832011
- Kras (KRAS proto-oncogene, GTPase): ISO from ClinVar PMID:11668624; ISO from CTD PMID:26457647; ISS from MouseDO
- Nf1 (neurofibromin 1): ISO from OMIM; ISO from ClinVar PMID:10094256; ISO from CTD PMID:22315502; 1 more
- Nras (NRAS proto-oncogene, GTPase): ISO from ClinVar PMID:17332249; ISO from CTD PMID:19775298
- Ptpn11 (protein tyrosine phosphatase, non-receptor type 11): ISO from OMIM; ISO from ClinVar PMID:11704759; ISO PMID:12717436; 3 more
- Rac2 (Rac family small GTPase 2): ISO from CTD PMID:26457648
- Rras (RAS related): ISO from CTD PMID:26457647
- Rras2 (RAS related 2): ISO from CTD PMID:26457647
- Runx1 (RUNX family transcription factor 1): ISO from CTD PMID:26457647
- Setbp1 (SET binding protein 1): ISO from CTD PMID:23832011
- Sh2b3 (SH2B adaptor protein 3): ISO from ClinVar PMID:23908464; ISO from CTD PMID:26457647
- Zrsr2 (zinc finger (CCCH type), RNA binding motif and serine/arginine rich 2): ISO from CTD PMID:26457647

Identifier: DOID:0050458
Synonyms: JMML; juvenile chronic myelogenous leukemia; juvenile myelomonocytic leukemias
Parent terms: is a myelodysplastic/myeloproliferative neoplasm; is a myeloid leukemia
Child terms with annotated genes: Noonan Syndrome-Like Disorder with or without Juvenile Myelomonocytic Leukemia (2)
